# PMC8980761-mmc5.xlsx-P13K AKT mTOR Signaling-SYMBOL AKT1

Organism: Homo sapiens
Source: Enrichr library Rummagene kinases
Set type: gene sets mined from supplementary tables of open-access papers
Resource: https://rummagene.com/

Genes (91):
SLA, TNFRSF1A, GRK2, YWHAB, CSNK2B, HRAS, MYD88, CAB39L, PRKCB, FGF17, UBE2NL, TBK1, MAPK10, E2F1, PLA2G12A, CFL1, MAPKAP1, PIN1, EIF4E, AKT1, DDIT3, CDK1, NGF, ARPC3, PIK3R3,
ARHGDIA, ADCY2, NCK1, ARF1, RAF1, PFN1, PRKAR2A, TRIB3, MKNK2, RPS6KA3, CDK2, RPTOR, AP2M1, SQSTM1, MAPK9, CXCR4, TRAF2, ECSIT, MAP2K6, PPP1CA, PAK4, CDKN1A, RPS6KA1, PTEN, MAPK8,
CALR, CAB39, RIPK1, NFKBIB, HSP90B1, ACTR3, PLCB1, CAMK4, MAP2K3, PIKFYVE, PTPN11, ACACA, MAP3K7, RALB, UBE2N, CDK4, EGFR, HSP90B2P, RIT1, PDK1, PLCG1, CLTC, UBE2D3, AKT1S1, THEM4,
PRKAA2, GSK3B, DUSP3, GRB2, SLC2A1, MKNK1, VAV3, ACTR2, STAT2, TSC2, MAPK1, RAC1, PPP2R1B, CDKN1B, SMAD2, ATF1

Study: PMC8980761
